LL22NC03-13G6.2
Homo sapiens, miEAA, NPInter mature

microRNAs (4):
- hsa-miR-23a-3p
- hsa-miR-23b-3p
- hsa-miR-23c
- hsa-miR-130a-3p
